Organism: Candida albicans SC5314
Source: Candida Genome Database phenotype annotations

Genes whose perturbation gives this phenotype (2):
- ECM7 (Ecm7p): null, homozygous diploid, classical genetics, under high pH shock PMID:23769872
- FIG1 (Fig1p): null, homozygous diploid, classical genetics, mating conditions (mixed population of opaque mating-compete PMID:21216943

Phenotype: chemical compound accumulation: decreased (calcium(2+))
Parent terms: is a chemical compound accumulation: decreased
